Disease: acromesomelic dysplasia, Hunter-Thompson type
Species: Homo sapiens
Database: Alliance of Genome Resources disease annotations
Description: An acromesomelic dysplasia that has material basis in mutation in AMDH gene which results in normal axial skeleton but fused bones in the located in hand or located in foot.
Identifier: DOID:0080051
Synonyms: acromesomelic dysplasia 2C; acromesomelic dysplasia 2C, Hunter-Thompson type; AMD2C; AMDH
Parent terms: is a autosomal recessive disease; is a acromesomelic dysplasia
Evidence codes: IAGP association of genotype and phenotype; IEA electronic annotation

Associated genes (1):
- GDF5 (growth differentiation factor 5): implicated via orthology, IEA based on Gdf5 (Mmu) | implicated, IAGP
